Organism: Arabidopsis thaliana
Source: Gene Ontology annotations
Aspect: biological process
Evidence codes: IMP mutant phenotype

Genes annotated directly (3):
- SWP (RNA polymerase II transcription mediator): acts upstream of or within, IMP PMID:36063057
- PIF4 (phytochrome interacting factor 4): acts upstream of or within, IMP PMID:33824329; IMP PMID:36063057
- PTAC12 (plastid transcriptionally active 12): acts upstream of or within, IMP PMID:30635559; IMP PMID:33824329; IMP PMID:36063057

GO term: positive regulation of thermomorphogenesis
Any process that increases the rate, frequency or extent of thermomorphogenesis.
Identifier: GO:0140922
Parent terms: is a positive regulation of post-embryonic development; is a positive regulation of response to stimulus; is a regulation of thermomorphogenesis
Regulates: positively regulates thermomorphogenesis
